Organism: Caenorhabditis elegans
Source: WormEnrichr library GO Biological Process AutoRIF Predicted zscore
Set type: genes predicted for the term from their co-expression with genes already linked to it

Genes (200):
aat-5, abts-3, acy-1, aex-3, amt-3, arrd-17, avr-14, bam-2, bug-1, C03H5.6, C26D10.6, C34F6.10, cab-1, cah-6, cal-4, camt-1, cca-1, ccb-1, cccp-1, cdka-1, cest-19, cfi-1, cha-1, ckk-1, ckr-2,
cla-1, clh-2, clip-1, cpna-5, daf-5, dgk-1, dgk-3, dgk-5, DH11.5, dkf-2, dlk-1, dmsr-1, dmsr-8, dop-2, dop-5, dyc-1, eat-4, egl-10, egl-19, egl-2, egl-8, F10E7.9, F19C6.3, F20D6.8, F21D12.3,
F26F12.3, F28C1.3, F28E10.1, F32B5.7, F54G2.1, fmil-1, frm-1, frm-3, frm-8, gar-1, gar-2, gar-3, gbb-1, gcy-28, glb-24, glc-3, gnrr-4, gpa-7, gpcp-1, grk-2, H01G02.3, H10E21.5, hda-4, hif-1, hlh-30,
ida-1, ilcr-1, inx-1, ist-1, jip-1, jnk-1, jph-1, K05F1.6, kcc-2, kcnl-1, kin-1, kin-2, kin-29, klp-4, klu-1, kvs-3, lev-10, lfi-1, lgc-39, lgc-56, lim-9, lin-14, lin-59, M02E1.1, madd-4,
marc-5, mef-2, mfsd-6, mgl-2, mgl-3, mig-39, mpz-1, ncx-4, nep-11, nep-21, nep-26, nfki-1, nhr-1, nhr-88, nrsn-1, nrx-1, nssp-70, olrn-1, pac-1, pde-1, pde-3, pde-4, pdfr-1, pef-1, pghm-1,
pitp-1, pkc-1, plc-1, pll-1, prhg-1, ptl-1, ptp-3, qui-1, rab-3, rbc-1, rbf-1, rgs-6, rimb-1, rpm-1, rpy-1, sad-1, saeg-1, seb-3, sem-4, ser-3, shl-1, sipa-1, slo-1, sma-9, snt-1,
snt-4, spv-1, sul-2, syd-1, T04C9.1, T12A7.2, T13H5.1, T23F2.2, T28D6.4, T28D6.5, tag-180, tax-6, tbc-8, tom-1, tpa-1, trk-1, trp-1, trp-2, twk-2, ubc-17, unc-1, unc-10, unc-103, unc-104, unc-13,
unc-14, unc-16, unc-18, unc-2, unc-31, unc-36, unc-41, unc-43, unc-49, unc-53, unc-7, unc-73, unc-79, unc-80, unc-9, W05H12.1, wdfy-3, xbx-5, Y47A7.2, Y54G2A.26, Y64G10A.7, ZC581.9, zfh-2, zfp-1, ZK265.7

Gene set: phosphatidylinositol phosphorylation (GO:0046854)
